GO term: granzyme-mediated programmed cell death signaling pathway
Species: Xenopus tropicalis
Database: Gene Ontology annotations
Description: The series of molecular signals induced by granzymes which triggers the cell death of a cell. The pathway starts with reception of a granzyme signal, and ends when the execution phase of cell death is triggered. Granzymes are serine proteases that are secreted by cytotoxic T cells and natural killer cells to induce cell death in target cells.
Identifier: GO:0140507
Parent terms: is a signal transduction; part of programmed cell death
Aspect: biological process
Evidence codes: IBA biological aspect of ancestor

Genes annotated directly (3):
- gzma (granzyme A): involved in, IBA
- XB5962685 (provisional ortholog of granzyme A): involved in, IBA
- gzmak (granzyme AK): involved in, IBA
